Organism: Homo sapiens
Source: miEAA, miRTarBase mature

microRNAs (11):
- hsa-miR-744-5p
- hsa-miR-26b-5p
- hsa-miR-7151-3p
- hsa-miR-4438
- hsa-miR-664a-3p
- hsa-miR-8052
- hsa-miR-3199
- hsa-miR-365a-5p
- hsa-miR-365b-5p
- hsa-miR-7153-3p
- hsa-miR-30d-5p

microRNA set: ADAP2
